Organism: Homo sapiens
Source: Harmonizome dataset GeneRIF Biological Term Annotations
Set type: biological term
Association: gene-biological term associations from literature-supported statements describing functions of genes
Measurement: association by literature curation

Genes (178):
GATA3, VHL, CTNNB1, ENG, MSH2, CKS1B, CD34, GCSAM, ABCC1, NOS1, PPP1R1B, IDH1, FZD10, NAPSA, KRT20, NOS2, SSTR2, ACAN, MYH9, SERPINB5, SYTL1, AGER, MMP7, SRD5A1, SERPINH1,
CYP11B2, TERF2, IGF1R, EPAS1, IL6, TERT, CCL21, GPC3, ERBB2, PKD1, CEBPD, NCAM1, ERG, LACRT, ACTG1, HBFQTL4, EEF1A2, AMACR, APP, TNFRSF1A, CDH1, LGALS1, TNFRSF6B, CDKN1B, PINK1,
CCND1, CDKN1C, RB1, CEACAM5, JUNB, SLC28A3, SRD5A2, MET, MME, LYVE1, SATB2, RELA, CDC73, TUBB3, SCN2A, FLT1, SLC1A2, MSH3, VASP, EVA1C, PDIA3, CALB2, ANO1, APOA4, CEBPB,
HPCAL1, MLH1, RBFOX3, SOCS3, C4B, ACACB, CEBPA, AXIN1, CDX2, LAMC2, MYC, TP53, CDKN1A, KIT, TNFSF15, EZH2, STK11IP, TNFRSF1B, SMAD4, CYP11A1, ANGPT2, MAPT, SST, HLA-G, MST1R,
MKI67, AURKA, SLC29A1, ABCA3, CTNNBIP1, CALR, PTGS2, KLK6, TTR, ARSB, CAPN2, SOCS1, EGFR, IL3, NKX2-1, CLU, ST6GALNAC4, PTMA, XIAP, APOD, CFHR1, CFH, SMARCB1, SOX10, ILK,
FUS, MX1, PDPN, CAV1, NRTN, RXFP1, CD99, TFE3, KDR, LGALS3, OLIG2, DMP1, ACACA, TGM2, FAP, CMA1, ATRX, MMP2, PLA2G5, BCL2, PCNA, BCL6, F10, IGF2BP3, ABCB1,
PI3, LMX1A, PTTG1, GALP, PDGFRA, LAMA5, CDKN2A, RAC1, IDO1, TNFRSF25, POU5F1, GAK, ALPP, TP63, VEGFA, MCAM, TNF, PTEN, CPD, CFTR, SPP1, TIMP1, SORD, MMP9, CRISP3,
SOX9, TRPV1, CXCL13

Gene set: immunostaining
